Celecoxib
Homo sapiens, Harmonizome dataset DrugBank Drug Targets

Link: http://www.drugbank.ca/drugs/DB00482
Set type: drug
Association: protein-drug associations by manual literature curation
Measurement: association by literature curation

Genes (7):
ABCC4, ALB, CYP2C9, CYP2D6, ORM1, PDPK1, PTGS2
